# pyruvate dehydrogenase (acetyl-transferring) activity

Organism: Xenopus laevis
Source: Gene Ontology annotations
Aspect: molecular function
Evidence codes: IEA electronic annotation

Catalysis of the reaction: N(6)-[(R)-lipoyl]-L-lysyl-[protein] + pyruvate + H+ = N(6)-[(R)-S(8)-acetyldihydrolipoyl]-L-lysyl-[protein] + CO2.

Genes annotated directly: enables, IEA (4):
pdhb.S pdha1.L pdhb.L pdha1.S

Identifier: GO:0004739
Synonyms: pyruvate dehydrogenase (lipoamide) activity
Parent terms: is a oxidoreductase activity, acting on the aldehyde or oxo group of donors, disulfide as acceptor
